Organism: Homo sapiens
Source: Harmonizome dataset Allen Brain Atlas Prenatal Human Brain Tissue Gene Expression Profiles
Set type: tissue
Association: gene-tissue associations by differential expression of gene across tissues
Measurement: gene expression by microarray

High expression (1594):
DIO2, NCOA3, SPATA31G1, AGPAT4-IT1, DGKA, COQ9, KMT2A, ZBTB5, CSNK2A1, SECISBP2, PDE4DIP, H3-3B, RXRA, COX19, NSD3, ARL4C, LOC442572, RTP3, ITFG2, CLLU1, SPANXN4, NPAS1, ELMOD3, FRAT2, MAK16,
SLC45A3, MIR124-1HG, PCDHGA3, H3C13, CYTH1, BCL2L11, TMSB4Y, RENBP, CCDC142, APOBR, JARID2, ATF2, LOC653513, YY1P2, CRCP, DSCAML1, MAD1L1, AQP7, RPP14, AMOTL1, LINC00997, VGLL4, ZNF618, ZNF536, GOLGB1,
FAM135B, TPD52L2, MIAT, RAET1E, UPF3B, LUC7L2, PRDM2, KRTAP4-8, STH, RBM4B, RC3H1, POM121L9P, KAT6A, ZNF317, EMX2OS, IPO9, TRAK2, LOC220729, UTP23, MPHOSPH6, RBPMS, DNMT3B, LOC100130171, TENT4A, AFAP1-AS1,
IK, CERK, EIF5B, STK38, TSPEAR, SLC9A3, RUSF1, ZNF586, HUWE1, ATG2B, ZDHHC3, LRRFIP1, GJA3, ATF1, PYGO1, SIRPG, CXCR4, RGPD1, CYP3A5, SLTM, DNMT3A, PSMC3IP, ACTR2, RPAIN, HNRNPH3,
SNX29P2, OR4F3, MAF, GIGYF2, DCX, LINC02210, RPL11, TIPARP, ANKK1, ANP32A-IT1, OTUD3, CSNK2A3, ZFC3H1, SAP18, DCP1B, ZNF792, RBFOX2, LHX6, TNFRSF10C, RBM14, PIDD1, DYNC1LI2, LOC441601, FAM222B, DET1,
MAGI2, NSRP1, PDCD7, ADAMTS17, TRIM41, LEAP2, FNBP1, DNAJC8, TRIP4, CCDC174, CIRSR, ERO1B, BRINP2, NREP, BTBD8, MGAT4D, TPGS2, NFKBIZ, GOLGA8J, LINC00301, KCTD5, RNF122, RDH5, AIM2, MAFB,
MAGEA8, SLCO6A1, APAF1, ZC3H11A, PIN4P1, RPH3A, FGD3, THOC2, LOC100127886, KCNQ1OT1, LOC100130357, MED17, DNAJC5B, PXDC1, RIPOR2, RAB40A, RBM5, NR2C2, MS4A3, KANSL1, CBR4, KERA, PTBP3, RANBP3, PCBP1-AS1,
MACF1, ZNF326, BCOR, WFIKKN2, FLJ38668, TMEM140, TSR1, ZNF562, YTHDC1, SMYD4, PHF21B, ANP32D, EMSY, FRAT1, LINC02909, GMEB1, OVCH2, TNFRSF10D, FOXN3, MPZL2, LOC729915, CYP3A7, GOLGA6L5P, ARL4D, LOC392264,
FCER1A, INE1, FBXL20, LOC100130507, SEPTIN7P2, KIF1C, ZNF337, DNAJB6, SMARCB1, ZBTB16, LOC646903, ZNF234, SIAH3, HNRNPA3, OR8S1, GTF2I, ZNF512, FBXW11, SEMA6A, EHBP1, PLCG1, UNC79, TSR2, ANP32CP, AKAP5,
STARD9, VASH1, NDNF, ZBED2, ZNF212, GOLGA2P3Y, GRIP2, KIAA0319L, CDK11A, SEPTIN7, PGPEP1, RELN, LOC389765, STAU1, PXK, THOC1, GDF15, ZEB1, USP12, CCL14, ACKR1, SERPIND1, DST, UNK, COL18A1,
H3-5, CDKN2A-AS1, TXNL4B, OR51G1, SCGB1D1, BMP3, USP36, RAI14, TRABD2B, CDK11B, ABCC5, BPI, LOC344593, TNNI2, PIK3R2, BACH1, CRIPTO3, GOSR1, OLFML3, OSR1, NOL9, SYT15, WNK4, GPD1, ALDH1L2,
IQCF2, PGF, LOC646670, BMERB1, ANP32AP1, ODAM, TULP3, GOLGA6L1, GADD45B, POGZ, CMKLR1, GAL3ST2, NKTR, MARCO, C16orf89, EBF2, ZNF608, MYOC, SLC9A4, ZNF281, PWWP2A, UBN1, HNRNPA3P1, ARHGEF35, C7,
PLGLB1, NIPBL, MAGEB3, DEFB1, LILRB5, PVR, MED1, MAP4K4, MTMR7, H3C15, PABIR1, ANKRD36BP1, TTI2, PAPLN, RAB13, NUDT16, DGCR8, GPR19, FAM78A, FBXW4P1, LOC145783, PHAF1, ALDH1A2, HINFP, ST8SIA5,
SDHA, TMEM255B, CHD2, PCOLCE, JRK, LRRC8C, RNF20, IVNS1ABP, EIF4EBP2, ITIH2, NIBAN1, MYLK2, PSMB7, NPY6RP, GPATCH1, RAE1, DIABLO, ZNF135, ARHGAP11B, TRERF1, IP6K2, DLX1, NBPF10, TOX2, COL1A1,
HYPK, SCGB1D2, CPZ, GOLGA6L9, H2BW2, SLC6A13, SRPX2, PCDHGA12, XAGE3, MIDN, U2AF1, SIPA1L2, PGA3, EMC3-AS1, SNTB2, LOC727820, HHATL, TCF4, BOD1L1, EIF3K, TCEANC2, PXDN, TERF2IP, PANX1, FSCN3,
GTSF1, ANKRD50, REPS2, MTUS1, WDR5B, UCMA, ABCD1, SIGLEC11, LMBR1L, FOXC1, ERCC5, CDC5L, CCDC136, FLJ42627, ZC3H13, ITGA11, DDX6, FBXO34, PTGDS, COL15A1, TRIM42, UBL4B, SP4, YLPM1, FLJ42393,
CALCRL, NSD1, TRIR, VTI1A, SRSF4, PGR, OR9Q1, PTPRR, HERPUD1, GCNA, KCNS3, MXI1, C1S, TNN, NOL11, LAMC3, CHTOP, ZNF430, RAI2, ABCA9, TGM1, PRAME, ZNF644, HUS1, SLC7A5,
MUSTN1, RBM25, CA5B, SIX1, FMOD, CILK1, PRDM1, TXLNA, PALM, SLC6A1, CCNT1, SLC22A6, LOC100131294, LIMS3, HTRA3, AFF4, SUGT1, WRAP73, ALG2, AKAP9, TAF3, SUPT20H, CTCF, ART4, ADGRA2,
CEMIP2, AOC2, SLC13A4, TMEM11, TMEM71, USP3, ACKR3, NACAD, SORCS3, EDN3, TFPI2, ASCC1, HKDC1, ZNF765, NBPF8, HERC2P2, CNOT4, MRO, NBPF11, VN1R1, TP53INP2, AKIRIN2, TWIST1, C11orf96, GABPB1-AS1,
TMEM245, USP38, COL6A2, CMTM7, HOMER3, CNOT2, ZNF22-AS1, FAM13A-AS1, OR10G8, POLR2F, MED6, ZNF260, HAND2, ZFYVE26, CACNG2, DCAF1, MAGEE2, CDC26, STAM, OLAH, KRT8P41, TRIM52, SLC6A20, EGFLAM, OR51E1,
CYP1B1, BSDC1, DIDO1, PTGDR, ZNF776, MAML1, IL32, LUM, OSBPL9, LOC729305, FOSB, KLHL41, GFPT2, PSMA1, DUSP1, CD209, KDM5A, LOC642943, TPM4, ZNF671, IP6K1, LINC02145, OR1I1, NCF2, WNK1,
APOL3, RETN, SNF8, KHDRBS1, TET3, ST6GALNAC2, CBX1, TMEM131L, BEND5, CICP26, MRC1, KAT6B, CCNT2, SUGT1P1, SYF2, PFKM, NOP14, CACNB4, CEMIP, ARX, PRR27, BMS1P1, IL7R, ANXA13, GEMIN5,
MGC27382, MIMS1, DAPK1, GADD45A, SPINK5, ARSF, ROR1, PHC2, PDSS1, POP1, SMARCE1, OLFML2A, CLK4, ASPN, TNFRSF11A, XIRP2, SUSD1, NXPH2, FBXW4, RNASE1, COL3A1, SMAD6, NFAT5, CD28, HPSE2,
AP2A1, GBP1, F10, APEX1, CXCL12, DLX2, AGR2, LTB, OMD, LYVE1, NR2E3, FOXD2, ZRSR2, FAM114A2, MMP2, SERPINA5, ZNF704, ST20, CTTN, ACP1, PTK2, SPEN, ANP32A, SNED1, S100A3,
TCF12, PDZK1, LGALS9C, IGFBP1, COPZ2, SPATA19, ILDR1, DUOX1, MRGPRF, OGA, TGFB3, CFH, SEMA3G, PDZRN3, MDM4, F13A1, FN1, MSX1, RGS12, MYLK3, DSP, PFN2, CLK3, TBX15, PLS3,
LOC100287852, TAF15, SNAP29, RBM4, PCDHB7, SMN2, MYH6, MRI1, CFB, SIRPB1, ATF6B, OGN, QRICH1, MRC2, SP8, PDPR, MLLT10, ERAL1, SMARCD1, NVL, FBXO21, ZNF180, PIAS2, ZNF585A, AIMP1,
TTC17, LINC00174, PLAC1, PRKCA, PRR5-ARHGAP8, ARHGAP28, PHF2, NOL8, TMEM236, CORO2B, KDM7A, LINC01560, FLRT1, HIC1, BCL2L2, PLOD1, MS4A6A, CLDN11, ITIH5, ZGLP1, APLNR, ACTL8, M6PR, IFITM1, PCM1,
ARRDC4, WFDC21P, CETP, DHX33, RALBP1, KIAA1210, WIPI1, ZNF600, RAPH1, MED13, NID1, COL5A1, SMARCC1, RPUSD3, TAPT1-AS1, TARDBP, WRN, DAB2, IGF2, CENATAC, CA1, COLEC12, SLC4A11, TEX14, DDX55,
KLF4, SAP30L, CALCA, CD163, CACNG7, ASAP1-IT1, TAGLN, ZNF768, CPNE9, ANKS3, ANKRD17, CDC14C, ERCC6L2, TCERG1, CD14, CASP12, PLD1, ACTA2, CHMP1B, STOML3, BATF2, NID2, CLP1, ROR2, PRKD1,
AGAP2-AS1, KHDC4, COL4A2, TPR, NBPF15, HP1BP3, ERBB4, P3H3, RPRD2, COL6A6, GPR171, CRTC3, CTSK, CPM, BRD2, VAMP5, MGC27345, TMEM69, PLSCR4, GAPVD1, PLSCR3, GIMAP8, RGN, SLF2, NPIPB15,
RASAL2, VSTM2A, ARNT2, PHRF1, FKBP5, ZNF517, SMURF2, SMC1A, TMEM132C, DNAH9, CES1, LRRC3C, MAU2, CD248, JUNB, FKBP11, SMIM10, CDX4, COBLL1, UGT2B7, ZNF767P, MACROH2A2, ABTB2, ZSCAN32, PLEKHG3,
DDX47, P3H1, PCDHGA5, MIA2, GSPT1, CTAGE6, MAX, DDX19B, SLC26A2, PCDHGB7, LAMA2, KCNJ2-AS1, PDZRN4, CCL8, FRYL, CEP89, FBN1, SMUG1, SLC47A1, ZSCAN16, GXYLT1, C1QTNF3, SNRNP35, TEX19, DNAJC30,
CIRBP, TCEAL3, HDX, LINC00667, OR12D3, RESF1, C18orf15, LOXL2, RPIA, LOC283701, PROSER1, FBH1, TTN, TEKT4, SEC14L3, NXPH1, REDIC1, FXYD5, ABCB1, ALDH1A1, MTERF4, ARHGAP29, PRKX, CATSPER2, MAB21L1,
KIAA1328, APOBEC3G, DUSP11, LRRN4CL, IPO5P1, TASL, CYP3A4, SLC29A4P1, TANK, SLAIN1, EMILIN2, GRIA1, TIFAB, LOC256374, GUSBP11, NGDN, C1orf174, FCGRT, DYNC2I1, AGGF1, S100A4, FAM124B, TCN2, RBP7, PNOC,
KIF2A, GPIHBP1, TGS1, SOX2-OT, IL18R1, ZNF235, SELENOV, CRTAP, EHF, NBPF3, PRPF3, GRIP1, NUP160, COL13A1, ZBTB49, FSTL4, MEX3A, EMC4, ACP4, ABCA12, BCLAF1, ASB9, LRCOL1, UGT2B28, SVIL,
LPAR1, PAMR1, TRAPPC2, FKBP15, LOC100288315, ACTG2, POLR3B, ANKRD10, AGPAT2, NUPR1, KIN, AFG3L1P, CRABP2, PUM3, BUD13, USP22, PRKY, ABCA11P, EGF, UGT3A2, TRPM7, AQP3, FAM20B, CYTH4, ZNF830,
DEXI, MYO3B, TSN, SPATS2, IQCF6, QNG1, TOX4, CALHM5, KMT5B, TGFBR3, PTPRB, BCL6B, EYA1, PRPH, ERMN, AVIL, CFAP46, MXD4, ANAPC1, H2BW4P, MYOF, LOC644083, TNFSF10, CCN4, NFKBIA,
ANP32BP1, CWC15, COL4A1, TCEAL6, AKAP17A, COL1A2, MTSS1, HNRNPU, LINC00342, EMCN, MED30, RBM18, METTL22, SETD2, ITGBL1, DDX19A, MR1, ADARB1, TMEM204, RRN3P2, CAMSAP1, TMEM25, PPP1R3B, CEP95, NINL,
LOC100287704, CRYGS, TEK, SETBP1, SSH2, FAM226A, ITGAM, C1QTNF7, LOC202181, LOC441124, ANGEL1, COA8, SLC24A1, RMP64, PARP11, FOS, PAIP2, NLN, TRIM44, CFHR3, ALDH1A3, GGA1, PROCR, ARHGAP11A, SLC39A6,
FLVCR2, SUPT16H, GARIN1B, PLN, FAM20A, DLX6-AS1, EGFL8, TTC21B, GUSBP3, TMEM88, SPG21, DDX17, S100A11, ACVR2B, NKIRAS2, PIP5K1B, MXRA5, SOX7, PAPSS2, PARN, PRRX2, CRTC2, SYTL5, CARD6, SF3A2,
SEC14L1, APOL4, ALG9, BLOC1S5, DNAJA1, TMCC1, ZNF91, MAP4K5, POGK, IL18RAP, MFAP1, PER2, DIRAS1, KDM4A, MZB1, KRTAP8-1, LRRC37A4P, FAF2, USP24, IGF1R, CALB2, ACP5, PELO, MTRES1, PLEKHM1,
PIK3C3, TAS2R43, LOC150776, GIMAP5, NAALADL1, CASP5, MS4A15, MYO1B, RPS3, PCDHGA2, PPP1R12B, RPL13AP3, UNC45A, ZNF75A, ARL2BP, PPP1R14A, SCML2, PEAK1, CKM, OR10W1, USP49, GAS2L3, WDFY1, PANK2, NEK9,
LINC01000, BRWD3, ZNF692, MAP3K13, ZNF264, TMTC4, ANGPT2, MYL11, GHRL, CDKN1A, SLC6A4, LOC283788, WASH3P, KLHL20, EPSTI1, RCE1, PRELP, RBM48, CCSER1, NRIP3, PRAC1, H2BC18, OLFM4, DCN, NR3C2,
BRD10, PCYT1B, ADAM12, HSPA12B, C1orf162, URI1, TIE1, SUPV3L1, WDR19, RBM8A, SEC63, EPB42, SLC38A9, LANCL3, ID3, GCNT2, MTURN, NOC2L, VPS37A, RBBP6, AGTR1, RUFY3, MEN1, POU3F4, FNBP4,
FETUB, LGALS12, FABP4, GIMAP1, SET, TMEM8B, NEFH, HNRNPM, SFXN2, FGL2, CABP7, TXNDC15, AFAP1L1, EMP1, CHD9, SOCS3, EP300, BMP5, DCP1A, SEC13, GPRC5D, NUCLEOLIN, FGG, ZAP70, MS4A14,
HCAR1, HTATSF1, LINC00207, WWP1, PDE6A, XPO7, TP63, CFI, BAHCC1, CNN1, FLT1, EPB41L5, SEPTIN6, INO80, ZEB2, WDR45B, SNRPA1, TAGLN2, ZC3H4, GAD1, HDAC7, CRACR2A, SCARB1, CDC16, RFC1,
UBR5, LDB1, NASP, STX16, MS4A4A, ZNF100, SHANK2, BRD8, ST7, XRRA1, GFM1, TCEANC, LOC100286895, VAMP8, HMBOX1, AGO3, FGD6, CRYZL1, METTL23, QTRT2, PLEKHO1, LINC02880, ADAMTSL1, HEATR6, PROX1,
LOC493754, PGBD3, PLA2G3, CHST11, CAVIN1, KPNB1, ZNF681, DHPS, INTS2, C9orf85, USP48, MTO1, FBLN2, BHMT2, ZG16, ZNF500, TAS2R4, C6orf62, SRRT, DTD1, VPS45, SLC7A9, RPS6, DGKK, PIGH,
IFITM2, RASL12, RRBP1, TINF2, ZNF444, PDE8A, CWC25, SVEP1, ECM2, KCTD3, GPNMB, MRPL43, IDI1, MYCBP2, ADCY4, KIAA1755, CAB39, USF3, KLK1, LOC100289026, MALAT1, ARHGAP30, MGC16142, ZNF154, SCGN,
GIMAP4, ODR4, HNRNPA0, ARHGEF5, ALMS1, YIF1B, MIRLET7BHG, DSE, NPIPB4, EPC1, EYA3, BRI3, GPATCH4, DICER1, SEMA3B, SMDT1, TSSK2, GALNT6, ZNFX1, MLLT11, DIS3L2, CNBD2, HBB, FJX1, CCL13,
ZFP36, LATS1, MGP, PHACTR4, ARCN1, LARP4B, ANGPTL7, LPIN2, CPED1, PRKRIP1, KCNE4, SNRPCP2, ANKS1A, MTFR1, TMF1, PXDNL, EPG5, WNT9A, WASL, PIAS4, LOC100129492, CARD9, HPS5, NTN4, STX8,
PHAX, SNX1, ZNF300P1, SERPING1, LRRC8A, DNASE1L3, PPTC7, RRN3, TMUB2, NPIPA5, SLCO5A1, KCNA3, UPF3A, UFSP2, ZDHHC5, PMS2P3, FBN2, AMIGO2, TWIST2, CBLL1, GABPB2, TNFRSF19, CIAO2B, SLC35B3, SLC38A10,
LOC414300, CILP, DMRTC2, WAC, EMC3, DCUN1D3, PCDHB12, RIPOR3, LPGAT1, TAS2R10, BMS1P2, COL12A1, DUSP12, ALAS2, RNF38, AGAP9, PVALB, GPR161, ZBTB44, EVA1A, ZNF140, AFAP1, CYB5B, CHAF1A, MTHFR,
OSER1, ZNF516, TXNIP, CRIPTO, MMP14, ZC3H7A, RBM6, FGD5, HMGN1, ERG, LYAR, TJP2, DCAF13, ITGB1BP2, STYXL1, LOC727799, MACROH2A1, UBXN7, SPSB4, BMP6, PIGU, DNAJC27, P4HA3, LINC02381, SPON2,
RGS5, MUC21, QRFPR, MFSD2A, NBPF1, ELOVL6, ZDHHC18, URGCP, SUSD3, XAF1, MARCHF6, OBI1, LOC171391, TNS2, GNGT1, TMEM138, ZNF490, HARS2, ZNF492, THRAP3, ZBTB37, FAM177B, SNRPB2, GOLM2, CNPY2,
ELP1, RNF180, TNFRSF14, EDC3, NKRF, SMAGP, MED13L, CAVIN2, RCCD1, BTG1, PHYKPL, ZBTB39, TMX2, PAIP2B, BCCIP, SUPT7L, SNX29, ZBED10P, DDR2, MORC2-AS1, ZNF117, ZNF524, CHD7, KRT25, TEX101,
RBM28, WBP1L, FLJ33534, PDCD11, GATAD2B, SERPINA10, LRRC37A16P, GCN1, GSK3B, SLC10A1, TBC1D3F, BOD1, RBBP5, PSMD11, SLC35E2B, ZNF408, RPS4Y2, LNPEP, TMC6, FAM110B, STX1B, DAPP1, TM4SF1, KMT2C, CPO,
DLX5, SNRPD1, SAMD1, ZNF728, MRPL18, EIF4E2, GLA, SCARA5, HNRNPDL, PILRB, ZNF254, TXLNG, C22orf46P, PARD3B, EPHA5, HILPDA, SLC29A4, ZNF840P, ZBED4, CEP68, OR4K1, PCDHB11, CNOT1, ZNF675, HOXC6,
THAP6, BARHL2, TRIM26, CHRNA10, L3MBTL4, RNMT, ITGB6, PSMB2, GMEB2, CASP4, UNC5B, PLAC8L1, CNR1, XPO4, MLPH, HEYL, CLASP1, SALL4, TMEM81, CCDC191, VPS13B, PTCHD4, BMX, WDR86-AS1, FAM110A,
SOD3, FRMD4A, TRAK1, USP27X-DT, F11R, PFN1P2, STARD7-AS1, DESI2, LEPROTL1, ARFIP1, PRP4K, KIAA0586, ZNF280A, RAB5A, AHNAK, ADPGK, TAMM41, DSCR10, HSFY1, SAT2, CNN2, HOOK3, ZBTB2, METTL17, PAQR6,
LOC100133299, CERS5, HEMGN, BHLHE40, CHD6, GPR135, TAOK1, TOMM20L, TNFRSF25, PGC, TMEM59, C4A, PHF21A, MYO5C, ABT1, LOC442113, RRP1B, DCAF16, IL18, SPDYE5, SACK1A, TAF12, ZNF609, ABI1, ACOT6,
PAXIP1, GAB2, API5, RPTOR, ILF2, NPRL3, RCN3, CECR2, BNC2, GTF2B, RBMS3, PNN, C4orf33, FRG1, ZNF71, RNF8, DDX10P2, OSGEP, PSMB6, RSF1, IGIP, RAB8A, RALGAPA2, ZNF670, PIERCE2,
KLKB1, IL6R, DYRK1B, GUSBP1, KIF14, ITPR3, NCAM1-AS1, KRTAP4-2, ISLR, TMEM150A, PLEKHA4, ZKSCAN8P1, IL17B, SMG8, RBBP4P1, ASH1L, ZSWIM4, SH3TC2, CLIP2, FBXO42, HLA-L, FGF9, HOXB2, KRT5, LYL1,
CD1E, ZFP69B, SLC41A1, S100P, VPS35L, ILF3, UACA, GRTP1, HBA1, PHLDB2, ZNF136, COL6A1, PARP1, TLR4, LILRB3, TRIM31, OAF, RAF1, ARHGEF40

Low expression (43):
RAB33B, PPID, SPEF1, CHST5, RNASE2CP, TMIE, HINT1, CEP126, MZT1, MT1A, CYP4A11, CFAP91, KRT28, SYBU, GH2, SUMF2, SLC6A9, ANKRD45, LDHC, CFAP97, PIH1D2, CANX, SLC25A36, MAL2, IGSF22,
KLK5, LRRC4B, MPC2, RASAL1, RHEB, ZNRF4, COMMD6, GLYATL1P4, CCDC6, OR5F1, SPANXN5, CHRM4, NKX2-5, C2orf69, FGF16, B9D1, LINC00652, EEF2KMT

Set: SG in frontal polar cortex
